PD230865
Homo sapiens, Probes & Drugs

Targets (8):
- GLA (galactosidase alpha): biochemical pActivity 4.85
- ALDH1A1 (aldehyde dehydrogenase 1 family member A1): biochemical pActivity 4.55
- KMT2A (lysine methyltransferase 2A): biochemical pActivity 4.85
- KDM4E (lysine demethylase 4E): biochemical pActivity 4.9
- NPSR1 (neuropeptide S receptor 1): biochemical pActivity 6.3
- TSHR (thyroid stimulating hormone receptor): biochemical pActivity 5.0
- MEN1 (menin 1): biochemical pActivity 4.85
- RORC (RAR related orphan receptor C): biochemical pActivity 5.2
